Organism: Escherichia coli K-12
Source: Gene Ontology annotations
Aspect: molecular function
Evidence codes: IBA biological aspect of ancestor; IDA direct assay; IEA electronic annotation; IMP mutant phenotype

Genes annotated directly (4):
- acpS (holo-): enables, IDA PMID:7559576; IEA
- acpT (holo-): enables, IDA PMID:16824108; IMP PMID:16824108; IDA PMID:8939709; IEA; 1 more
- entD (phosphopantetheinyl transferase EntD): enables, IDA PMID:9214294; IDA PMID:9485415; IEA; IBA
- yieE (putative phosphopantetheinyl transferase): enables, IEA; IBA

GO term: holo-[acyl-carrier-protein] synthase activity
Catalysis of the reaction: CoA + substrate-serine = adenosine 3',5'-bisphosphate + substrate-serine-4'-phosphopantetheine. The transfer of the 4'-phosphopantetheine (Ppant) co-factor from coenzyme A to the hydroxyl side chain of the serine residue of acyl- or peptidyl-carrier protein (ACP or PCP) to convert them from the apo to the holo form.
Identifier: GO:0008897
Synonyms: 4'-phosphopantetheinyltransferase activity; alpha-aminoadipate reductase phosphopantetheinyl transferase activity; phosphopantetheinyltransferase activity
Parent terms: is a phosphotransferase activity, for other substituted phosphate groups
